Relations of Homo sapiens PPFIBP1 in curated interaction databases, through Pathway Commons

PPFIBP1 interacts with ADRA1D (IntAct) [PMID 26617989]; AFDN (BioGRID) [PMID 34079125]; AKR7L (BioGRID) [PMID 33961781]; ANK3 (BioGRID) [PMID 34079125]; ANLN (BioGRID) [PMID 31586073]; APBB1 (IntAct) [PMID 24284412]; ARF4 (BioGRID) [PMID 35844135]; ARF6 (BioGRID) [PMID 34079125, 35844135]; ARL10 (BioGRID) [PMID 35844135]; ARL14 (BioGRID) [PMID 35844135]; ARL15 (BioGRID) [PMID 35844135]; ARL4C (BioGRID) [PMID 35844135]; B3GAT1 (BioGRID) [PMID 34079125]; BICD1 (BioGRID) [PMID 28718761]; BIRC8 (BioGRID) [PMID 33961781]; BMI1 (IntAct) [PMID 34316702]; BTF3 (BioGRID) [PMID 33644029]; BTNL9 (BioGRID) [PMID 33961781]; C11orf52 (BioGRID) [PMID 34079125]; CAMK2D (IntAct) [PMID 29426014]; CAPZB (BioGRID) [PMID 35271311]; CAV1 (BioGRID) [PMID 34079125]; CDC42 (BioGRID) [PMID 31871319]; CDH1 (BioGRID) [PMID 25468996]; CDKN1A (BioGRID) [PMID 23443559].
PPFIBP1 interacts with CEP152 (IntAct) [PMID 35709258]; CEP250 (BioGRID) [PMID 23443559]; CEP76 (BioGRID) [PMID 23443559]; CFTR (IntAct) [PMID 36012204]; CHCHD4 (BioGRID) [PMID 33961781]; CLDN4 (BioGRID) [PMID 36237976]; COMTD1 (BioGRID) [PMID 33961781]; CPLX2 (BioGRID) [PMID 33961781]; CUL3 (BioGRID) [PMID 35563538]; CXADR (BioGRID) [PMID 34079125]; DCAF7 (IntAct/BioGRID) [PMID 27173435]; DIRAS3 (BioGRID) [PMID 34079125]; DNAJC5 (BioGRID) [PMID 33957083]; DNAJC5B (BioGRID) [PMID 33957083]; DYNLL1 (IntAct/BioGRID) [PMID 26496610, 35271311]; DYNLL2 (BioGRID) [PMID 33961781, 35271311]; EBAG9 (BioGRID) [PMID 34079125]; EEF1AKMT3 (BioGRID) [PMID 33961781]; EFTUD2 (BioGRID) [PMID 28515276]; ELAVL1 (BioGRID) [PMID 19322201]; EMID1 (BioGRID) [PMID 33961781]; ENO1 (BioGRID) [PMID 22658674]; EPB41L4A (BioGRID) [PMID 34079125]; ESR1 (IntAct/BioGRID) [PMID 31527615]; ESR2 (BioGRID) [PMID 29509190].
PPFIBP1 interacts with EZR (BioGRID) [PMID 34079125]; FGFR1 (IntAct/BioGRID) [PMID 35384245]; FGFR4 (IntAct/BioGRID) [PMID 35384245]; FLOT1 (BioGRID) [PMID 34079125]; FMR1 (IntAct) [PMID 31413325]; GCGR (BioGRID) [PMID 33961781]; GJA1 (BioGRID) [PMID 34079125]; GJD3 (BioGRID) [PMID 34079125]; GPR17 (BioGRID) [PMID 33961781]; GRK5 (BioGRID) [PMID 22952844]; GSK3A (BioGRID) [PMID 36736316, 36779422]; GSK3B (BioGRID) [PMID 36736316, 36779422]; HAO2 (IntAct/BioGRID) [PMID 28514442, 33961781]; HNF4A (BIND) [PMID 14988562]; HRAS (IntAct/BioGRID) [PMID 30194290, 30639242]; HSF2BP (BioGRID) [PMID 33961781]; HULC (BioGRID) [PMID 32572027]; INF2 (BioGRID) [PMID 33961781]; KANK2 (IntAct/BioGRID) [PMID 28514442, 33961781]; KCNJ2 (IntAct) [PMID 32541000]; KCNK3 (IntAct) [PMID 36012204]; KIF14 (BioGRID) [PMID 31586073]; KIF20A (BioGRID) [PMID 31586073]; KIF21A (IntAct/BioGRID) [PMID 26496610]; KRAS (IntAct/BioGRID) [PMID 30194290, 30639242, 34079125].
PPFIBP1 interacts with LAMP1 (IntAct/BioGRID) [PMID 29568061, 34079125]; LAMP2 (BioGRID) [PMID 34079125]; LAMP3 (BioGRID) [PMID 34079125]; LAMTOR1 (BioGRID) [PMID 34079125]; LATS2 (BioGRID) [PMID 24255178]; LCK (BioGRID) [PMID 34079125]; LMAN1 (BioGRID) [PMID 34079125]; LYN (BioGRID) [PMID 34079125]; MAB21L2 (BioGRID) [PMID 33961781]; MAGEA3 (BioGRID) [PMID 31267705]; MARCKS (BioGRID) [PMID 34079125]; MEIS2 (BioGRID) [PMID 33961781]; MFNG (BioGRID) [PMID 33961781]; MOV10 (BioGRID) [PMID 22658674]; NPAS1 (BioGRID) [PMID 33961781]; NRAS (IntAct/BioGRID) [PMID 30194290, 30639242]; NTRK1 (IntAct/BioGRID) [PMID 25921289, 35384245]; NTRK2 (IntAct/BioGRID) [PMID 35384245]; NXF1 (BioGRID) [PMID 22658674]; OBSL1 (BioGRID) [PMID 31343991]; OCLN (BioGRID) [PMID 34079125]; ONECUT1 (BIND) [PMID 14988562]; P4HB (IntAct/BioGRID) [PMID 30021884]; PANX1 (BioGRID) [PMID 34079125]; PARD3 (BioGRID) [PMID 34079125].
PPFIBP1 interacts with PBX2 (IntAct/BioGRID) [PMID 32296183]; PKHD1 (BioGRID) [PMID 34079125]; PLBD1 (BioGRID) [PMID 33961781]; PNKD (IntAct/BioGRID) [PMID 26186194, 28514442]; PPFIA1 (BioGRID/HPRD) [PMID 9624153]; PPFIA2 (BioGRID/HPRD) [PMID 9624153]; PPFIA3 (BioGRID/HPRD) [PMID 9624153]; PPFIBP2 (BioGRID) [PMID 33961781]; PPP2CA (BioGRID) [PMID 35271311]; PPP2R1A (IntAct/BioGRID) [PMID 26496610]; PRKACA (BioGRID) [PMID 33957083]; PRKCZ (IntAct/BioGRID) [PMID 31980649]; PRKN (BioGRID) [PMID 35256949]; PRNP (BioGRID) [PMID 36543142]; PRRC2C (IntAct/BioGRID) [PMID 30021884]; PSG11 (BioGRID) [PMID 33961781]; PTPRM (HPRD) [PMID 9624153]; PWWP3A (BioGRID) [PMID 33961781]; RAB11A (BioGRID) [PMID 34079125, 37232246]; RAB25 (BioGRID) [PMID 37232246]; RAB2A (BioGRID) [PMID 34079125]; RAB35 (BioGRID) [PMID 34079125]; RAB5A (BioGRID) [PMID 34079125]; RAB5C (BioGRID) [PMID 34079125]; RAB7A (BioGRID) [PMID 34432599].
PPFIBP1 interacts with RAB9A (BioGRID) [PMID 34079125]; RAC1 (BioGRID) [PMID 31871319]; RAC2 (BioGRID) [PMID 31871319]; RAC3 (BioGRID) [PMID 31871319]; RAPGEF5 (IntAct/BioGRID) [PMID 28514442, 33961781]; RHOA (BioGRID) [PMID 31871319]; RHOB (BioGRID) [PMID 31871319, 34079125]; RHOC (BioGRID) [PMID 31871319]; RHOD (BioGRID) [PMID 31871319]; RHOF (BioGRID) [PMID 31871319]; RHOG (BioGRID) [PMID 31871319]; RHOH (BioGRID) [PMID 31871319]; RHOJ (BioGRID) [PMID 31871319]; RHOQ (BioGRID) [PMID 31871319]; RHOU (BioGRID) [PMID 31871319]; RHOV (BioGRID) [PMID 31871319]; RND1 (BioGRID) [PMID 31871319]; RND2 (BioGRID) [PMID 31871319]; RND3 (BioGRID) [PMID 31871319]; RPN2 (BioGRID) [PMID 36168628]; RPS6KA2 (BioGRID) [PMID 31678930]; RYBP (IntAct) [PMID 34316702]; S100A4 (BioGRID/HPRD) [PMID 11836260, 33961781]; S100A6 (BioGRID) [PMID 33961781]; S100B (BioGRID) [PMID 33961781].
PPFIBP1 interacts with SERBP1 (BioGRID) [PMID 33961781]; SFN (IntAct/BioGRID) [PMID 15778465, 36931259]; SH3KBP1 (BioGRID) [PMID 19531213]; SMAD4 (BioGRID) [PMID 31932471]; SNAP29 (BioGRID) [PMID 33961781]; SNX27 (BioGRID) [PMID 34315543]; SPN (BioGRID) [PMID 33961781]; STX4 (BioGRID) [PMID 34079125]; STX6 (BioGRID) [PMID 34079125]; STX7 (BioGRID) [PMID 34079125]; TACR3 (BioGRID) [PMID 33961781]; TMEM17 (IntAct/BioGRID) [PMID 26638075]; TNFSF13B (IntAct/BioGRID) [PMID 30833792]; TOLLIP (BioGRID) [PMID 33545068]; TP53 (BioGRID) [PMID 23443559]; TRIM67 (BioGRID) [PMID 36215168]; TTC3 (IntAct) [PMID 35914814]; UBXN6 (BioGRID) [PMID 33961781]; VCP (BioGRID) [PMID 23443559]; VIRMA (BioGRID) [PMID 29507755]; VPS33B (BioGRID) [PMID 29778605]; YWHAB (IntAct/BioGRID) [PMID 17353931, 24255178, 28514442, 33961781, 35271311, 36931259]; YWHAE (IntAct/BioGRID) [PMID 35271311, 36931259]; YWHAG (IntAct/BioGRID/HPRD) [PMID 15324660, 17353931, 28514442, 33961781, 35271311, 36931259]; YWHAH (IntAct/BioGRID) [PMID 28514442, 33961781, 35271311, 36931259].
PPFIBP1 interacts with YWHAQ (IntAct/BioGRID) [PMID 15161933, 17353931, 28514442, 33961781, 35271311, 36931259]; YWHAZ (IntAct/BioGRID) [PMID 15161933, 25266655, 25770209, 35271311, 36931259]; ZFPL1 (BioGRID) [PMID 34079125]; ZRANB1 (BioGRID) [PMID 35944360].